microRNA set: regulation of arginine biosynthetic process (GO:1900079)
Species: Homo sapiens
Database: miEAA, GO Annotations indirect mature

microRNAs (2):
- hsa-miR-7-5p
- hsa-miR-877-3p
